Organism: Homo sapiens
Source: DrugCentral

Targets (7):
- PDE2A (phosphodiesterase 2A): pIC50 5.51; enzyme
- POLA1 (DNA polymerase alpha 1, catalytic subunit): inhibitor; mechanism of action; enzyme
- PRPS1 (phosphoribosyl pyrophosphate synthetase 1): kinase
- RRM1 (ribonucleotide reductase catalytic subunit M1): inhibitor; mechanism of action; pIC50 8.3; enzyme
- RRM2 (ribonucleotide reductase regulatory subunit M2): inhibitor; mechanism of action; pIC50 8.3; enzyme
- UCK1 (uridine-cytidine kinase 1): kinase
- UCK2 (uridine-cytidine kinase 2): kinase

Compound: clofarabine
